GO term: centrosome
Species: Saccharomyces cerevisiae S288C
Database: Gene Ontology annotations
Description: A structure comprised of a core structure (in most organisms, a pair of centrioles) and peripheral material from which a microtubule-based structure, such as a spindle apparatus, is organized. Centrosomes occur close to the nucleus during interphase in many eukaryotic cells, though in animal cells it changes continually during the cell-division cycle.
Identifier: GO:0005813
Parent terms: is a microtubule organizing center
Aspect: cellular component
Evidence codes: IDA direct assay

Genes annotated directly (2):
- DBF4 (protein serine/threonine kinase activating protein DBF4): located in, IDA PMID:23746350
- CDC7 (serine/threonine protein kinase CDC7): located in, IDA PMID:23746350

Complexes and other annotated entities (1):
- DBF4-dependent CDC7 kinase complex: located in, IDA PMID:23746350
